chitobiosyldiphosphodolichol beta-mannosyltransferase activity
Rattus norvegicus, Gene Ontology annotations

Catalysis of the reaction: an N,N'-diacetylchitobiosyl-diphospho-di-trans,poly-cis-dolichol + GDP-alpha-D-mannose = a beta-D-Man-(1->4)-beta-D-GlcNAc-(1->4)-alpha-D-GlcNAc-diphospho-di-trans,poly-cis-dolichol + GDP + H+.

Identifier: GO:0004578
Parent terms: is a beta-1,4-mannosyltransferase activity; is a GlcNAc(2)-PP-Dol mannosyltransferase activity
Aspect: molecular function
Evidence codes: IEA electronic annotation; ISO sequence orthology

Genes annotated directly (1):
- Alg1 (ALG1, chitobiosyldiphosphodolichol beta-mannosyltransferase): enables, IEA; ISO
